# granulomatosis

Organism: Homo sapiens
Source: Harmonizome dataset GeneRIF Biological Term Annotations
Set type: biological term
Association: gene-biological term associations from literature-supported statements describing functions of genes
Measurement: association by literature curation

Formation of multiple granulomas, i.e., localized nodular foci inflammation. (Human Phenotype Ontology, HP_0002955)

Genes (38):
- IL18BP (interleukin 18 binding protein)
- FCGR3B (Fc gamma receptor IIIb)
- TNFRSF1A (TNF receptor superfamily member 1A)
- CCR4 (C-C motif chemokine receptor 4)
- IL15RA (interleukin 15 receptor subunit alpha)
- IL18 (interleukin 18)
- PDCD1 (programmed cell death 1)
- TNFRSF18 (TNF receptor superfamily member 18)
- TNFSF13B (TNF superfamily member 13b)
- IL10 (interleukin 10)
- MPO (myeloperoxidase)
- F2RL1 (F2R like trypsin receptor 1)
- HLA-DPB1 (major histocompatibility complex, class II, DP beta 1)
- TP53 (tumor protein p53)
- TNF (tumor necrosis factor)
- TSPAN7 (tetraspanin 7)
- TLR2 (toll like receptor 2)
- PRTN3 (proteinase 3)
- TNFRSF4 (TNF receptor superfamily member 4)
- IL7R (interleukin 7 receptor)
- DEFB4A (defensin beta 4A)
- IRF5 (interferon regulatory factor 5)
- TLR9 (toll like receptor 9)
- FCER1A (Fc epsilon receptor Ia)
- IL2RA (interleukin 2 receptor subunit alpha)
- SERPINA1 (serpin family A member 1)
- CD226 (CD226 molecule)
- CTLA4 (cytotoxic T-lymphocyte associated protein 4)
- TMEM9B (TMEM9 domain family member B)
- CHIT1 (chitinase 1)
- XCL1 (X-C motif chemokine ligand 1)
- CD4 (CD4 molecule)
- SEMA6A (semaphorin 6A)
- MDM2 (MDM2 proto-oncogene)
- CCR6 (C-C motif chemokine receptor 6)
- PTPN22 (protein tyrosine phosphatase non-receptor type 22)
- CCR5 (C-C motif chemokine receptor 5)
- TLR4 (toll like receptor 4)
